# arginine kinase activity

Organism: Caenorhabditis elegans
Source: Gene Ontology annotations
Aspect: molecular function
Evidence codes: IEA electronic annotation

Catalysis of the reaction: L-arginine + ATP = N(omega)-phospho-L-arginine + ADP + 2 H+.

Genes annotated directly: enables, IEA (6):
argk-1, F11G11.13, F32B5.1, F46H5.3, W10C8.5, ZC434.8

Identifier: GO:0004054
Parent terms: is a phosphotransferase activity, nitrogenous group as acceptor; is a amino acid kinase activity
